Organism: Homo sapiens
Source: DisGeNET, curated associations
Class: Mental or Behavioral Dysfunction

Associated genes (9):
- HTR1A (5-hydroxytryptamine receptor 1A): score 0.35; PSYGENET; 5 papers
- HTR2A (5-hydroxytryptamine receptor 2A): score 0.32; PSYGENET; 1 papers
- DRD2 (dopamine receptor D2): score 0.31; PSYGENET; 1 papers
- S100A10 (S100 calcium binding protein A10): score 0.31; PSYGENET; 1 papers
- TPH1 (tryptophan hydroxylase 1): score 0.31; PSYGENET; 3 papers
- HSPA1A (heat shock protein family A (Hsp70) member 1A): score 0.30; PSYGENET; 1 papers
- HSPA1B (heat shock protein family A (Hsp70) member 1B): score 0.30; PSYGENET; 1 papers
- HSPA1L (heat shock protein family A (Hsp70) member 1 like): score 0.30; PSYGENET; 1 papers
- KYAT3 (kynurenine aminotransferase 3): score 0.30; PSYGENET; 1 papers

Disease: Major depression, single episode
UMLS: C0024517
